Compound: PD180786
Species: Homo sapiens
Database: Probes & Drugs

Targets (4):
- KCNH2 (potassium voltage-gated channel subfamily H member 2): biochemical pActivity 6.28; cellular pActivity 6.28
- HTR2C (5-hydroxytryptamine receptor 2C): cellular pActivity 5.62
- DRD2 (dopamine receptor D2): cellular pActivity 6.3
- HTR2A (5-hydroxytryptamine receptor 2A): cellular pActivity 7.23
